Organism: Homo sapiens
Source: Enrichr library Rare Diseases AutoRIF Gene Lists
Set type: genes associated with a disease
Resource: https://amp.pharm.mssm.edu/geneshot/

Genes (38):
ITCH, STAT2, SH2D1A, FRY, DIABLO, BAX, CASP8, POLG, URAHP, DR1, C3, BCR, FGF13, APOE, TNFRSF4, CD34, KIT, AHR, GFAP, IDE, PML, IL10, TNF, TLE5, MAL,
CD4, HLA-C, HRC, HP, IL1RN, CPE, IL1B, CASP3, CD46, SCT, IRF9, HLA-A, HLA-B

Gene list: HHV-6 encephalitis
